microRNA set: Theria
Species: Mus musculus
Database: miEAA, MirGeneDB node locus precursor

microRNAs (6):
- mmu-mir-671
- mmu-mir-1251
- mmu-mir-325
- mmu-mir-483
- mmu-mir-675
- mmu-mir-340
